Gene list: Monocyte Chemoattractant Protein 1 (66-77)
Species: Homo sapiens
Database: Enrichr library PhenGenI Association 2021
Set type: genes mapped to variants associated with a trait
Resource: https://www.ncbi.nlm.nih.gov/gap/phegeni

Genes (230):
FAM43A, SYT14, FER, DPH6, CRCT1, MATN1, LOC654841, SGCZ, RIOK3P1, MIR6078, EFR3A, C5orf63, BCHE, IRX2, RPL23P4, PPIAP14, KCNA2, PAFAH2, SGCD, OR10J1, PODXL, FSCN1, LINC00838, FLJ40288, CYB5AP4,
LETM1P1, SH2D4A, HMGB1P18, LINC00347, RPL35P6, LZTFL1, PTPRN2, HNRNPA1P46, ATF1P1, LINC01163, LINC01098, RPL12P11, KIN, RPL6P5, TERF1P3, LEMD3, PBX1, RPL31P48, PTPRU, TPRG1, SSTR4, UBA52P1, NRXN3, PUS7, SORD2P,
HS6ST1, MTND4P17, RNU7-2P, TMC1, PRKAG2, NAA15, SMAD3, XXYLT1, EPN3, LVRN, IRX4-DT, PROX1-AS1, FCER1A, B3GALT1, EYA2, LINC01512, RNA5SP173, ZFAT, SLC4A3, RPL5P19, LINC00870, APBB1IP, RPL31P13, CXCR6, AADACL4,
TTC29, AJAP1, RWDD4P1, LINC00554, MPTX1, NUDT12, BMERB1, SKP1P2, PTPRT, PRRC1, FYCO1, LOC101928510, LMO3, GAPDHP30, TJP1, MGMT, TIGD2, HYAL3, PHF5AP6, PLXDC2, HIBCH, MCM5, COL4A1, KLF6, ACAN,
TFDP1, COL23A1, DRC8, SERF1AP1, CADM3, GLIPR1, LUZP2, ACTB, ACKR1, ACTG1P13, RPL29P32, RPS4XP20, RBFOX1, ERBB4, RPL36AP10, INKA2, NRP1, PLUT, DLGAP1-AS5, NRBF2, ING3, RPS27P10, STARD13, EVX2, DNAJB6,
GPRIN3, CCR3, BCL2, MGARP, RNA5SP103, MS4A14, HLA-S, ADH5P2, GPC5, DNM3, RGS18, TRR-TCT4-1, RHOBTB1, RYR3, TRIM69, IRS1, ITGB8, TRS-AGA2-6, PCSK5, GABRG2, NREP, MGAT1, RYBP, LMO4, EGR2,
DHRS12, MIR148A, CDK1, MIR1269A, UBASH3B, ARHGAP8, SORL1, WWC1, AADAT, MBD2, LOC100506944, HSPE1P20, KRR1, DDX20, CFAP418-AS1, LINC02393, LNPK, ARL2BPP5, ADCY8, SELENON, RNY4P22, POPDC3, ASB7, LINC01234, LOC440704,
ISG20, TSN, CFAP144P1, TMTC1, PRR5-ARHGAP8, MIR6730, DYNLL1P4, RPL6P10, WLS, ATP4B, RHBDD1, KCTD15, GNG12-AS1, NPPB, CDHR3, CNTNAP5, CCDC88A, PLCH2, HLA-DQA2, LINC00290, MIR4268, LCE3E, RNU5E-1, SLC35D4, RAB9BP1,
REG1CP, LDLRAD3, AFAP1, VENTXP7, PTPRD, MIR3917, SRPK2, LINC01134, COL4A3, CHCHD3P2, COL19A1, PPP1R14BP3, CTXN3, RPL17P12, KRT8P20, RIPK2, COL8A1, SMAD7, HSP90AA6P, LINC03040, BIRC6, PPIGP1, CPS1-IT1, MICA, NDUFA12P1,
MTFR1L, MIR548G, PREP, MAN2A1, RASD2
